Relations of Homo sapiens GPA33 in MSigDB transcription factor motif sets, through Pathway Commons

GPA33 has its expression controlled by ELK1; ETV4; MYOG; TCF3.